Organism: Homo sapiens
Source: Orphanet rare diseases and associated genes

Associated genes (1):
- SMOC1 (SPARC related modular calcium binding 1): disease-causing germline mutation(s)

Disease: Microphthalmia with limb anomalies
A rare developmental disorder characterized by bilateral microphthalmia or anophthalmia, synostosis, syndactyly, oligodactyly and/or polydactyly.
Identifier: ORPHA:1106
Parent terms: is a Syndromic microphthalmia-anophthalmia-coloboma; is a Multiple congenital anomalies/dysmorphic syndrome-intellectual disability; is a Genetic multiple congenital anomalies/dysmorphic syndrome-intellectual disability
